Organism: Homo sapiens
Source: DISEASES (Jensen lab), knowledge channel; confidence from 1 to 5

Genes annotated directly (1):
- SLC16A2 (solute carrier family 16 member 2): confidence 5, MedlinePlus

Term: Allan-Herndon-Dudley syndrome
A syndrome that has material basis in mutation in the MCT8 gene on chromosome Xq13.
Identifier: DOID:0050631
Synonyms: AHDS; Allan-Herndon syndrome; MCT8 (SLC16A2)-specific thyroid hormone cell transporter deficiency; mental retardation and muscular atrophy; Monocarboxylate Transporter 8 (Mct8) Deficiency; Monocarboxylate transporter-8 deficiency
Parent terms: is a X-linked recessive disease; is a syndrome; is a muscular atrophy; is a Muscle Hypotonia; is a X-Linked Intellectual Developmental Disorders
